INSL6
Homo sapiens, Enrichr library BioPlex 2017

Set type: proteins that physically interact with the named protein or belong to its complex
Resource: http://bioplex.hms.harvard.edu/

Genes (18):
- ACIN1 (apoptotic chromatin condensation inducer 1)
- ARMC8 (armadillo repeat containing 8)
- FSTL1 (follistatin like 1)
- GID4 (GID complex subunit 4 homolog)
- GID8 (GID complex subunit 8 homolog)
- HSPA5 (heat shock protein family A (Hsp70) member 5)
- LRP2 (LDL receptor related protein 2)
- MAEA (macrophage erythroblast attacher, E3 ubiquitin ligase)
- MKLN1 (muskelin 1)
- POTEF (POTE ankyrin domain family member F)
- PPM1A (protein phosphatase, Mg2+/Mn2+ dependent 1A)
- RANBP10 (RAN binding protein 10)
- RMND5A (required for meiotic nuclear division 5 homolog A)
- RNF123 (ring finger protein 123)
- TCEAL9 (transcription elongation factor A like 9)
- UBAC1 (UBA domain containing 1)
- WDR26 (WD repeat domain 26)
- ZMYND19 (zinc finger MYND-type containing 19)
